Organism: Mus musculus (genes given as human orthologs)
Source: Harmonizome dataset MPO Gene-Phenotype Associations
Set type: phenotype
Association: gene-phenotype associations from phenotyping studies of knockout mice
Measurement: association by various assays depending on phenotype

Genes (22):
- ABCB1 (ATP binding cassette subfamily B member 1)
- B2M (beta-2-microglobulin)
- CCL25 (C-C motif chemokine ligand 25)
- CCR10 (C-C motif chemokine receptor 10)
- CCR6 (C-C motif chemokine receptor 6)
- CCR9 (C-C motif chemokine receptor 9)
- CD247 (CD247 molecule)
- CD8A (CD8 subunit alpha)
- CD8B (CD8 subunit beta)
- FOXP3 (forkhead box P3)
- IGHM (immunoglobulin heavy constant mu)
- IKZF1 (IKAROS family zinc finger 1)
- IL15 (interleukin 15)
- IL15RA (interleukin 15 receptor subunit alpha)
- IL2 (interleukin 2)
- IL2RG (interleukin 2 receptor subunit gamma)
- LCK (LCK proto-oncogene, Src family tyrosine kinase)
- PIGR (polymeric immunoglobulin receptor)
- PTPRC (protein tyrosine phosphatase receptor type C)
- RC3H1 (ring finger and CCCH-type domains 1)
- RORC (RAR related orphan receptor C)
- TNF (tumor necrosis factor)

Gene list: abnormal intraepithelial t cell morphology
any structural anomaly of a T cell present in columnar epithelia such as in the gastrointestinal tract; intraepithelial T cells often have distinct developmental pathways and activation requirements (Mammalian Phenotype Ontology, MP_0008894)
Link: http://www.informatics.jax.org/searches/Phat.cgi?id=MP:0008894
